CD1A (Homo sapiens): relations recorded in curated interaction databases

CD1A interacts with ABHD12 (BioGRID) [PMID 33961781]; ARV1 (BioGRID) [PMID 33961781]; B2M (BIND/IntAct) [PMID 12833155, 15723809]; BCKDHB (BioGRID) [PMID 33961781]; C1QL4 (BioGRID) [PMID 33961781]; CANX (BioGRID) [PMID 33961781]; CD1B (HPRD) [PMID 2701945]; CD1C (HPRD) [PMID 2701945]; CD8A (HPRD) [PMID 2701945]; CERS6 (BioGRID) [PMID 33961781]; CLPTM1 (BioGRID) [PMID 33961781]; CLSTN3 (BioGRID) [PMID 33961781]; CPT1A (BioGRID) [PMID 33961781]; DGAT1 (IntAct/BioGRID) [PMID 21988832]; DSC2 (BioGRID) [PMID 33961781]; ECEL1 (BioGRID) [PMID 33961781]; ENTPD2 (BioGRID) [PMID 33961781]; ENTPD6 (BioGRID) [PMID 33961781]; ERMP1 (BioGRID) [PMID 33961781]; EXT2 (BioGRID) [PMID 33961781]; EXTL3 (BioGRID) [PMID 33961781]; FZD6 (BioGRID) [PMID 33961781]; GALNT12 (BioGRID) [PMID 33961781]; GALNT13 (BioGRID) [PMID 33961781]; GATB (BioGRID) [PMID 33961781].
CD1A interacts with GPR50 (BioGRID) [PMID 33961781]; GPX8 (BioGRID) [PMID 33961781]; HFE (BioGRID) [PMID 33961781]; HLA-B (BioGRID) [PMID 33961781]; HLA-C (BioGRID) [PMID 33961781]; HLA-DPA1 (BioGRID) [PMID 33961781]; HLA-DQB1 (BioGRID) [PMID 33961781]; HLA-DRB1 (BioGRID) [PMID 33961781]; HLA-F (BioGRID) [PMID 33961781]; INTS7 (BioGRID) [PMID 33961781]; ITGA7 (BioGRID) [PMID 33961781]; ITGB5 (BioGRID) [PMID 33961781]; KCNJ8 (BioGRID) [PMID 33961781]; KCTD5 (IntAct/BioGRID) [PMID 21988832]; MAN1A2 (BioGRID) [PMID 33961781]; MFAP3 (BioGRID) [PMID 33961781]; MFGE8 (BioGRID) [PMID 33961781]; MOGS (BioGRID) [PMID 33961781]; MR1 (BioGRID) [PMID 33961781]; PBXIP1 (BioGRID) [PMID 33961781]; POMGNT1 (BioGRID) [PMID 33961781]; PON2 (BioGRID) [PMID 33961781]; PRF1 (BioGRID) [PMID 33961781]; PURB (BioGRID) [PMID 33961781]; RAB3B (BioGRID) [PMID 33961781].
CD1A interacts with RAD21 (BioGRID) [PMID 33961781]; RNF167 (BioGRID) [PMID 33961781]; SCARB1 (BioGRID) [PMID 33961781]; SCNN1A (BioGRID) [PMID 33961781]; SEL1L3 (BioGRID) [PMID 33961781]; SGCB (BioGRID) [PMID 33961781]; SLC25A15 (BioGRID) [PMID 33961781]; SLC25A30 (BioGRID) [PMID 33961781]; STIM1 (BioGRID) [PMID 33961781]; STIM2 (BioGRID) [PMID 33961781]; SUN2 (BioGRID) [PMID 33961781]; SUSD1 (BioGRID) [PMID 33961781]; TMEM120A (BioGRID) [PMID 33961781]; TMEM30A (BioGRID) [PMID 33961781]; TMEM59L (BioGRID) [PMID 33961781]; TMEM67 (BioGRID) [PMID 33961781]; TMEM9 (BioGRID) [PMID 33961781]; TTC13 (BioGRID) [PMID 33961781]; TUBA4A (BioGRID) [PMID 33961781]; TUBB2B (BioGRID) [PMID 33961781]; UBTD1 (IntAct/BioGRID) [PMID 21988832]; VWA5A (BioGRID) [PMID 22939629]; WNT5A (BioGRID) [PMID 33961781].